Organism: Mus musculus
Source: MSigDB 2026.2.Mm, Mammalian Phenotype Ontology

Members (155):
Abhd5, Acacb, Acot13, Acsbg1, Actb, Adck2, Adra1b, Agpat2, Ahsg, Amacr, Angptl3, Angptl8, Ap4e1, Apoa2, Arv1, Asxl1, Atp10a, Bbs12, Bcat2, Bloc1s2, Bscl2, C1qtnf1, C1qtnf12, C2cd5, C3,
C3ar1, C5ar1, Cacna2d3, Cav1, Cbl, Cc2d1b, Ccl2, Ccny, Cd36, Cdk15, Ceacam16, Cebpb, Cenpo, Ces1d, Ces1g, Chd7, Chn1, Cidea, Cideb, Cidec, Cldn12, Cldn19, Crbn, Crebbp, Crhr2,
Crtc3, Ctf1, Cyb5d1, Dbn1, Dennd5b, Dgat2, Diaph3, Dip2b, Dnajc15, Dop1b, Dpy19l3, Dusp1, Ehd2, Elovl2, Emid1, Fabp3, Fabp7, Fads2, Fads3, Fgf21, Fgl1, Foxo1, Gk, Hnf4a, Hspb3,
Igf2bp2, Iigp1c, Inpp5k, Inppl1, Irf8, Kif26b, Krt7, Lacc1, Lipe, Lpin1, Lpin2, Mboat7, Mfsd2a, Mgll, Mier1, Mindy1, Mir22, Mlxipl, Mmp8, Mpzl3, Ncald, Ncoa3, Nfkbid, Nr1h4, Nsun2,
Nuak2, Olah, Or4m1, Osm, P2ry13, Palb2, Pex1, Pex7, Phyh, Pitx3, Pklr, Pla2g2d, Plaat3, Plin2, Plin5, Pnpla1, Pnpla2, Pon3, Pparg, Ppargc1b, Ppm1l, Prep, Prkag2, Pycr1, Rarres2,
Resp18, Rfc1, Rint1, Rnf169, Rock2, Rpa1, Sar1b, Scd1, Scd2, Scp2, Scube3, Sec24a, Sgms1, Ska2, Slc27a5, Slc2a4, Slc6a3, Snf8, Snrk, Sorbs2, Sra1, Stard10, Stat6, Tecr, Them5,
Tnf, Tpgs2, Ucp1, Ucp3, Zbtb32

Gene set: MP_DECREASED_FATTY_ACIDS_LEVEL
reduction in the concentration of aliphatic monocarboxylic acids derived from or contained in esterified form in an animal or vegetable fat, oil or wax; natural fatty acids commonly have a chain of 4 to 28 carbons (usually unbranched and even-numbered), which may be saturated or unsaturated
Exact source: MP:0005282
